Organism: Candida albicans SC5314
Source: Gene Ontology annotations
Aspect: biological process
Evidence codes: IEA electronic annotation

Genes annotated directly (2):
- CAALFM_C112350WA (exosome catalytic subunit): acts upstream of or within, IEA
- CAALFM_C402090CA (exosome non-catalytic core subunit): acts upstream of or within, IEA

GO term: termination of RNA polymerase II transcription, exosome-dependent
The process in which transcription of nonpolyadenylated RNA polymerase II transcripts is terminated; coupled to the maturation of the RNA 3'-end.
Identifier: GO:0030847
Synonyms: termination of RNA polymerase II transcription, poly(A)-independent; transcription termination from Pol II promoter, poly(A)-independent; transcription termination from Pol II promoter, RNA polymerase(A)-independent
Parent terms: is a termination of RNA polymerase II transcription
